Organism: Danio rerio
Source: Gene Ontology annotations
Aspect: molecular function
Evidence codes: IBA biological aspect of ancestor

Genes annotated directly (1):
- ldhd: enables, IBA

GO term: D-lactate dehydrogenase (NAD+) activity
Catalysis of the reaction: (R)-lactate + NAD+ = H+ + NADH + pyruvate.
Identifier: GO:0008720
Parent terms: is a D-lactate dehydrogenase activity; is a (2R)-2-hydroxyacid dehydrogenase (NAD+) activity
